GO term: raps-insc complex
Species: Canis lupus familiaris
Database: Gene Ontology annotations
Description: Protein complex required for the asymmetric division of neuroblasts in Drosophila. Coordinates asymmetric localization of cell fate determinants with orientation of the mitotic spindle resulting in different daughter cells upon division. Localizes at the apical cortex of the neuroblast: Raps maintains, but does not initiate, Insc apically, while Insc segregates Raps asymmetrically. Complex appears to be conserved in mammals (composed of INSC and GPSM1 or GPSM2).
Identifier: GO:1990499
Synonyms: partner of inscuteable-inscuteable complex; Rapsynoid-Inscuteable complex
Parent terms: is a protein-containing complex; part of apical cortex
Aspect: cellular component
Evidence codes: IEA electronic annotation

Genes annotated directly (1):
- INSC (INSC spindle orientation adaptor protein): part of, IEA
